Gene list: PMC3285188-pone.0031887.s002.xls-down Shared In IF And ID group-Unnamed 1
Species: Homo sapiens
Database: Enrichr library Rummagene signatures
Study: PMC3285188
Set type: gene sets mined from supplementary tables of open-access papers
Resource: https://rummagene.com/

Labelled down (237):
SMG7, SIRPG, SPTBN1, EDAR, PRKCA, HIPK1, NT5E, GPRASP1, CA6, CENPV, APBA2, LDLRAP1, ANK3, TENT2, PPP1R3E, CD27, HIVEP2, ZSCAN18, TOX4, YME1L1, ECHDC2, CCNI, RASGRF2, CDR2, DOCK9,
EPHA1, PRRC2C, DUSP16, PYROXD1, DGKA, MAP4K4, SATB1, NR3C2, HOOK1, AQP3, KMT2C, BEX1, ACVR1C, PKN2, JADE2, TMEM260, NDUFA5, ZMAT1, MBNL1, TCEA3, ABLIM1, ZBTB20, KATNBL1, ADNP2, SNX9,
PELI1, NELL2, FHIT, MAL, PDE9A, BEX3, BACH2, TMEM204, CDK6, PASK, TRA2A, ZNF638, PLAG1, PPP1R2B, RAPGEF6, SNRPN, FHL1, NT5C3B, PCED1B, BTG1, RGMB, LRRN3, MPZL3, ZNF12, RNF103,
OXNAD1, AMIGO1, PDK1, SYNJ2, POU6F1, AFF4, SNURF, ZNF24, IL6ST, FAM171A1, IFNGR1, KLF9, TCP11L2, RALGAPA2, ECRG4, TNFRSF25, ALDH5A1, PATJ, FOXO1, ICOS, AK5, EPPK1, BEX2, CNKSR2, TLE4,
TTBK2, CCR7, SORL1, MGAT4A, ZNF281, GSTM3, IGF1R, SYNRG, NRCAM, TAF9B, PCBP2, MYLIP, COL6A3, RCAN3, PLXDC1, ITGA6, S100B, FARSB, CHD2, PGM2L1, U2SURP, CHMP7, TESPA1, PGGHG, CDC14A,
ATF6, PNISR, KANK1, DNAJC3, SELENOM, EPHX2, ZNF551, VSIG1, G0S2, SH3YL1, FCGBP, LSR, AXIN2, RGCC, PPP1R2P1, MTUS1, SLC25A36, DSC1, ACSL6, BBX, FBXL16, ZFAND6, PIK3IP1, PCNX1, HNRNPM,
SCAF4, GALNT12, NAA25, ANKRD44, ELOVL5, MAST4, CYLD, MAN1C1, RETREG1, LAPTM4B, PDE7A, ZNF880, LEF1, NUCB2, SVIP, TBC1D4, TAF4B, KLHL3, CD6, CACNA1I, JAM3, NR1D2, PDE3B, SIRPB1, XPO7,
CHD7, DICER1, IL7R, CXCR4, EEIG1, LTBP3, DDX18, NUP58, NAMPT, TMEM63A, TTC3, RUNX2, UBE2D3, MEST, NOG, SLC25A37, RAB18, CTTNBP2NL, ANKRD55, RO60, USP34, CEP68, CBX3, PLEKHB1, PPP1R2,
CBX5, TCF7, LCP2, NMT2, CSGALNACT1, MMP28, KDM6B, BCL11B, USP53, ZFC3H1, PRPF38B, MSI2, SERPINE2, UBE2B, STT3B, THEM4, FOXP1, GPA33, DCHS1, KIF5C, CAMK4, SPINK2, EIF5, PKIA, LYRM7,
NET1, RICTOR, ASAP1, CAND2, CEP70, YLPM1, NRIP1, LRRFIP1, ROBO1, LRATD2, ZNF451, JMJD1C
